Organism: Saccharomyces cerevisiae S288C
Source: Gene Ontology annotations
Aspect: molecular function
Evidence codes: IMP mutant phenotype

Genes annotated directly (1):
- ENB1 (Enb1p): enables, IMP PMID:10831226

GO term: ferric-enterobactin transmembrane transporter activity
Enables the transfer of ferric-enterobactin from one side of a membrane to the other.
Identifier: GO:0015620
Parent terms: is a siderophore-iron transmembrane transporter activity
